GO term: positive regulation of odontogenesis
Species: Macaca mulatta
Database: Gene Ontology annotations
Description: Any process that activates or increases the frequency, rate or extent of the formation and development of a tooth or teeth.
Identifier: GO:0042482
Synonyms: positive regulation of tooth development; up regulation of odontogenesis; up-regulation of odontogenesis; upregulation of odontogenesis
Parent terms: is a regulation of odontogenesis; is a positive regulation of animal organ morphogenesis
Regulates: positively regulates odontogenesis
Aspect: biological process
Evidence codes: IEA electronic annotation; ISS sequence or structural similarity

Genes annotated directly (2):
- CD34 (CD34 molecule): involved in, IEA; ISS
- MSX1 (msh homeobox 1): involved in, IEA; ISS
